Organism: Mus musculus
Source: UniBind robust binding sites (part 4 of 5)
Method: ChIP-seq peaks with a well-placed motif match, within 1000 bases of a transcription start site; from most of the collection's experiments

Genes with a site, most supported first, continued:
Prkd2, ENSMUSG00000108807, Nova2, Sympk, Foxa3, Mir3100, Fbxo46, Qpctl, Snrpd2, Eml2, Mir330, ENSMUSG00000089636, Ppp1r13l, Nectin2, Bcam, Gm26600, Ceacam20, Zfp112, Zfp93, Smg9, Arhgef1, Pou2f2, Gsk3a, ENSMUSG00000108518, Hnrnpul1,
Cyp2g1, Cyp2a5, ENSMUSG00000108487, Egln2, Rab4b, Ltbp4, ENSMUSG00000108592, Zfp60, Plekhg2, Gmfg, Samd4b, Spint2, Zfp84, Zfp27, Mir7668, Mir3569, Cox6b1, Hamp2, Gramd1a, Wtip, ENSMUSG00000086184, Cebpg, ENSMUSG00000108333, Rhpn2, Pop4,
Gm28453, Zfp939, ENSMUSG00000046372, Zfp715, Ctu1, ENSMUSG00000108783, 1700028J19Rik, 2410002F23Rik, Gm28496, Gm15545, Prmt1, Gm45619, Dbp, Prmt3, Herc2, Gm34121, Ube3a, Tjp1, Gm34664, ENSMUSG00000066697, Chaserr, ENSMUSG00000108506, Sec11a, Pde8a, Gm44993,
ENSMUSG00000094780, Clns1a, Rsf1os2, Omp, Mogat2, Ppme1, C2cd3, Relt, Fchsd2, Atg16l2, ENSMUSG00000110195, Clpb, Inppl1, Rhog, Trim34a, Trim12a, Gm15133, Trim30a, Trim30d, Rnf141, Zbed5-ps, Galnt18, Rras2, 1110004F10Rik, ENSMUSG00000087621,
Snord14a, Rps13, Acsm3, Crym, Eef2k, Rabep2, Kctd13, Cd2bp2, Zfp689, B130055M24Rik, Phkg2, Gm28198, Rnf40, Cfap119, Bag3, Htra1, Bub3, Eef1akmt2, Mki67, Mgmt, Gm9358, Lrrc27, Stk32c, Gm45328, Echs1,
Zfp941, B4galnt4, Cdkn1c, Tnfrsf22, Tnfrsf23, Mir3105, Ppfia1, Saxo5, Pnpla6, Camsap3, Map2k7, Gm49320, Zfp958, Abhd13, Lig4, Tubgcp3, 4931415C17Rik, Gm15348, Cdc16, Coprs, Arhgef10, Nek5, Vdac3, Gpat4, ENSMUSG00000103925,
Golga7, Htra4, Tacc1, Plpp5, Ddhd2, Gm17484, Lsm1, Bag4, Rab11fip1, Wrn, Purg, Mtnr1a, Cdkn2aip, E030037K01Rik, Dctd, Neil3, Naf1, Atp6v1b2, Slc18a1, Gm25661, Zfp868, Zfp963, Gm20422, Pbx4, Hapln4,
Cope, Ddx49, ENSMUSG00000110052, Kxd1, Rab3a, Ccdc124, Myo9b, Haus8, Dda1, Bst2, Tpm4, Eps15l1, Gm45779, Noazfp, Pkn1, Dcaf15, Zswim4, Trmt1, Gadd45gip1, Syce2, Man2b1, Heatr3, ENSMUSG00000055968, Mir7071, Gm45290,
ENSMUSG00000110216, Irx3, ENSMUSG00000046413, Ces1c, Ces1e, ENSMUSG00000093005, Polr2c, Mmp15, Csnk2a2, Got2, Nae1, Ca7, Ces2b, B3gnt9, Enkd1, 4933405L10Rik, Utp4, Chtf8, Derpc, Sntb2, Zfhx3, Hp, Cog4, Sf3b3, Pdpr,
ENSMUSG00000084808, Mir1957b, Wdr59, Ldhd, Gabarapl2, Atmin, 1700030J22Rik, Gcsh, Mphosph6, ENSMUSG00000074065, Mbtps1, Cotl1, Klhl36, A330074K22Rik, Gm26537, Klhdc4, ENSMUSG00000077421, Ca5a, Piezo1, Sult5a1, Cdk10, Galnt2, Zfp1006, Gm11168, Cwf19l2,
Tmem123, Yap1, Gm45494, Cep126, Arhgap42, Smco4, Zfp558, Zfp26, Olfm2, Pde4a, Dnm2, Carm1, Smarca4, Plppr2, Ecsit, Herpud2, Gm29642, Hyls1, Pate2, Usp2, C2cd2l, Rps25, Trappc4, Gm47204, Apoa5,
Rexo2, Nnmt, Zc3h12c, Cib2, Psma4, AY074887, Scamp2, Clk3, Islr2, Adpgk, Paqr5, Trip4, Csnk1g1, Herc1, Tpm1, Gtf2a2, Gm47233, Polr2m, Nedd4, Eef1a1, Sh3bgrl2, Cyb5r4, Syncrip, Tbc1d2b, Gm22717,
Mir6386, Dipk2a, Paqr9, Rasa2, Nck1, Ppp2r3a, Mrpl3, Col6a6, Alas1, Gm33564, Poc1a, Nprl2, Cyb561d2, Ifrd2, Gm16343, Slc38a3, Sema3f, Gmppb, Shisa5, Dhx30, Elp6, Clasp2, 4930520O04Rik, Gm49427, Ano10,
Tcaim, Zfp445, Tmem42, Gm9856, Gm49323, ENSMUSG00000110834, Magix, Praf2, Gripap1, Rgn, Ndufb11, Rbm10, Cdk16, Nkrf, Xiap, Pabir2, Htatsf1, Ids, Tmem185a, F8a, Flna, Dkc1, Vbp1, Eif2s3x, Zc4h2,
Pja1, Ercc6l, Gm14874, Abcb7, Sh3bgrl, Morf4l2, Prdx4, Fancb, Mospd2, Arfgef1, Tmem14a, Phf3, Dst, Imp4, Vma22, Fam168b, Neurl3, Ankrd23, Tsga10, Gm26805, Tgfbrap1, Tpp2, Poglut2, Bivm, Stat1,
Boll, Kctd18, Ppil3, Nif3l1, Orc2, Gm15834, Cyp20a1, Raph1, Ino80d, Ino80dos, ENSMUSG00000098850, Mettl21a, Gm28982, Pikfyve, ENSMUSG00000094655, ENSMUSG00000093843, Cnot9, Usp37, Cfap65, Stk11ip, ENSMUSG00000104497, Irs1, Ngef, Neu2, Gm15373,
Gm15370, Ugt1a1, Lrrfip1, Sned1, Ing5, Kdsr, Gm23497, Gm29454, Ddx18, Mcm6, ENSMUSG00000086706, Gm37084, Ikbke, Cntn2, Cyb5r1, Ipo9, Lad1, Kif21b, Gm15850, ENSMUSG00000104366, Zbtb41, Aspm, Uchl5, Ro60, Gm29170,
Smg7, Stx6, Acbd6, Ralgps2, ENSMUSG00000101905, Gm37578, Cop1, Mrps14, Cenpl, Dars2, Fmo2, Scyl3, F5, Olfml2b, Cfap126, Adamts4, Ncstn, Copa, Dcaf8, Igsf8, Tagln2, Sdccag8, Sccpdh, Cdc42bpa, ENSMUSG00000104520,
Gm37033, Ephx1, Wdr26, Gm5533, Capn2, Disp1, Aida, Brox, Mia3, Mtarc2, Esrrg, Gm37929, Gm37422, D730003I15Rik, Ints7, Dtl, ENSMUSG00000097416, Traf5, Gm26879, Gm10516, Gm37055, Mir29c, Zbtb2, Mtrf1l, Cnksr3,
Lrp11, Aig1, Tnfaip3, ENSMUSG00000110938, Map3k5, ENSMUSG00000037535, Raet1e, H60b, Epb41l2, Ncoa7, Nt5dc1, Ddo, Wasf1, Cdc40, ENSMUSG00000075162, Atg5, Gm35028, Gopc, Gm36750, Rpl27a-ps1, ENSMUSG00000112710, Tspan15, Hk1os, Rufy2, Jmjd1c,
A930033H14Rik, Cdk1, Ccdc6, Bcr, Specc1l, Mif, Pfkl, Icosl, Pdxk, Mier2, Tpgs1, Rnf126, Gm15124, Gm15123, Adat3, Scamp4, Csnk1g2, Mknk2, Mob3a, Izumo4, Gng7, Sgta, Zbtb7a, Dohh, Gm10778,
AU041133, Gm38560, Appl2, Mterf2, ENSMUSG00000054027, Arl1, Gm4925, Gas2l3, Gm47591, Metap2, Nudt4, Gm47669, Gm47671, Poc1b, Cep290, Tmtc3, Acss3, Gm48851, Osbpl8, ENSMUSG00000112246, Krr1, Trhde, ENSMUSG00000084865, Gm4065, ENSMUSG00000112716,
Mirlet7i, ENSMUSG00000112237, Gm30539, Tsfm, Pip4k2c, ENSMUSG00000087163, Naca, Atp5f1b, ENSMUSG00000111947, Gls2, Esyt1, Gm29585, Erbb3, Cdk2, ENSMUSG00000087111, Drg1, Limk2, Selenom, Gm11955, Ascc2, Ccdc117, Ddx56, Ppia, Ccm2, Gm24000,
Fbxo48, Eldr, Gm12016, Spred2, Slc1a4, Gm12050, Gm12052, Fancl, Ccdc88a, Psme4, Mpg, Sh3pxd2b, Npm1, Rars1, Pttg1, Or2v1, Zfp354c, Zfp354b, Trappc2b, Zcchc10, Aff4, Gpx3, Gm2a, Gm12247, Cnot8,
Cfap144, Zfp39, ENSMUSG00000086063, Trim17, H2ac25, H2bc26, ENSMUSG00000106175, Mrpl55, 2610507I01Rik, Rasd1, Srebf1, Gm12265, Gid4, Atpaf2, Aldh3a2, Epn2, ENSMUSG00000083212, ENSMUSG00000086677, Map2k4, Ndel1, Zbtb4, Tmem102, Slc2a4, Gabarap, Med11,
Mink1, 4930544D05Rik, Gm12319, Camta2, C1qbp, Smtnl2, Zzef1, Cyb5d2, ENSMUSG00000105756, Camkk1, 4732414G09Rik, Aspa, Srr, Rpa1, Smyd4, Wdr81, Pitpna, Inpp5k, Crk, Tlcd3a, Glod4, Mrm3, Timm22, Abhd15, Dhrs13,
Dhrs13os, Flot2, Supt6, Sdf2, Bltp2, Lyrm9, Lgals9, Ksr1, ENSMUSG00000084969, Atad5, 5730455P16Rik, Ccl2, Rad51d, Slfnlnc, AA465934, Taf15, Heatr6, Myo19, Pigw, ENSMUSG00000095969, Mtmr4, Mrps23, Gm23507, Scpep1os, Coil,
Spata20, Fam117a, Gm11521, Phospho1, Atp5mc1, Hoxb5, Cdk5rap3, D030028A08Rik, Sp2, Mrpl10, Lrrc46, Socs7, Srcin1, ENSMUSG00000085586, ENSMUSG00000093004, Lasp1, Fbxo47, Gm11630, Mien1, Lrrc3c, Top2a, Igfbp4, Hap1, Hcrt, Retreg3,
Tubg1, Plekhh3, Ramp2, Gm11618, Vat1, Brca1, ENSMUSG00000064702, Dusp3, Cfap97d1, Mpp3, Mpp2, Mir6930, Slc25a39, Gm11627, C1ql1, Hexim1, Spata32, Arhgap27, ENSMUSG00000085733, Gosr2, C130046K22Rik, Cdc27, Myl4, Icam2, ENSMUSG00000099125,
ENSMUSG00000086078, Cdc42ep4, Kif19a, Sumo2, Caskin2, Wbp2, Mrpl38, Evpl, Exoc7, Rnf157, Prpsap1, Rhbdf2, Prcd, Snhg16, Srsf2, Tha1, Nploc4, Sirt7, Mir6936, Cybc1, Qtgal, Ncoa1, 5033421B08Rik, Slc7a15, Rdh14,
Mycn, Ddx1, Mir6387, Gm22748, ENSMUSG00000113093, Adam17, Gm49586, Ywhaq, Gm4419, Cmpk2, Trappc12, Ccdc71l, Crppa, ENSMUSG00000091007, Zfp277, Stxbp6, G2e3, ENSMUSG00000064663, 1700031P21Rik, Snx6, Cfl2, ENSMUSG00000113209, Ralgapa1, ENSMUSG00000046747, ENSMUSG00000092949,
Mbip, Clec14a, Sec23a, Mis18bp1, Rps29, ENSMUSG00000099021, ENSMUSG00000105788, ENSMUSG00000106279, Trim9, ENSMUSG00000112945, Frmd6, ENSMUSG00000113900, Timm9, 2700049A03Rik, Pcnx4, Hif1a, Rhoj, Zbtb25, Plek2, Tmem229b, Vti1b, Gm26796, Papln, Gm40474, Acot5,
Bbof1, Dlst, Ift43, Cipc, Gm8557, Gm40893, 3300002A11Rik, Gm26839, Tdp1, Lgmn, Asb2, ENSMUSG00000090185, Serpina10, Yy1, Gm34220, Wars1, Wdr25, Gm47187, Dio3, Hsp90aa1, Tnfaip2, Aspg, ENSMUSG00000097476, Tasor2, Klf6,
Gtpbp4, Edaradd, AW209491, Pou6f2, Stard3nl, Gm42683, Trim27, Or2b28, Zscan12, Pgbd1, ENSMUSG00000085788, Zfp322a, ENSMUSG00000113440, H3c8, ENSMUSG00000105109, ENSMUSG00000084788, Sox4, D930007J09Rik, Serpinb9, Eci2, Gm26395, Bmp6, Gm48192, ENSMUSG00000114662, Gm17364,
Tmem170b, Gm33195, Kif13a, Gm37238, Ippk, Cks2, Drd1, Ddx41, ENSMUSG00000114633, Gkap1, Gas1, Gm48488, Dapk1, ENSMUSG00000076246, Zfp935, Gm49359, Zfp934, Fbp2, ENSMUSG00000102282, Gm17039, Gm28044, Zfp953, Zfp58, Zfp748, 9430065F17Rik,
Zfp729b, Zfp85, Ice1, Lrrc14b, Rhobtb3, Nr2f1os, ENSMUSG00000089940, Dmgdh, Bhmt2, AW495222, Ap3b1, Gm9776, Zbed3, Enc1, Gm5086, Ccdc125, Kdg4, Gm54655, Adamts6, Dimt1, ENSMUSG00000114307, Gm38397, Gm10734, Paip1, Kctd6,
Cfap20dc, 4930455B14Rik, ENSMUSG00000097148, Gm24578, Gm47794, ENSMUSG00000084722, Ube2e2, Ecd, Fam149b, Dnajc9, Cfap70, Pofut4, ENSMUSG00000114967, Gm26660, Mir3075, Ppif, Appl1, Il17rd, ENSMUSG00000088682, Selenok, Actr8, Il17rb, Uqcc5, Nt5dc2, Stab1,
Sh3bp5, Gm49309, Timm23, Parg, 3425401B19Rik, Gm7734, Glud1, Shld2, Mat1a, Gnpnat1, Ddhd1, Mir5131, Gch1, ENSMUSG00000021846, 4930572G02Rik, Ttc5, Pip4p1, Traj4, Traj3, Prmt5, Carmil3, Rec8, Ipo4, Gmpr2, Nedd8,
Dhrs1, Nop9, Cpap, Lats2, Gm49361, Ska3, Mrpl57, Mtmr6, Trim13, ENSMUSG00000097997, ENSMUSG00000098626, Sox7, Extl3, Scara5, Ptk2b, Trim35, 1700001G11Rik, R3hcc1, Polr3d, Mir320, Bmp1, Reep4, Gm4251, Rubcnl, Gtf2f2,
Gm48968, Dgkh, Rgcc, Wbp4, Elf1, Pcdh17, Obi1, Gpr180, Dnajc3, Dab2, Lmbrd2, Skp2, Amacr, Gm48996, Sema5a, Snhg18, Stk3, Cox6c, Rnf19a, Atp6v1c1, ENSMUSG00000097232, Emc2, Gm10373, 4930548G14Rik, Med30,
Gm26684, Rnf139, Gm49356, Tmem71, Chrac1, Arc, ENSMUSG00000100880, ENSMUSG00000100287, Zfp41, ENSMUSG00000089396, Puf60, Nrbp2, Smpd5, Oplah, Fbxl6, Slc52a2, Cpsf1, Vps28, Zfp7, Gm49527, Rbfox2, ENSMUSG00000116413, Gm49490, ENSMUSG00000084864, Ankrd54,
Polr2f, 1700088E04Rik, Josd1, Mief1, Atf4, Tnrc6b, Slc25a17, Rbx1, Ndufa6, ENSMUSG00000075511, Ppara, Ttc38, Trmu, Gm49548, ENSMUSG00000089680, Pim3, Sco2, Cimap1b, Gm49445, Pus7l, Irak4, Ano6, ENSMUSG00000097643, Scaf11, Gm41392,
Kmt2d, Gm49442, Tuba1b, ENSMUSG00000116223, Prpf40b, Atf1, Pou6f1, Smagp, Atp5mc2, Mir688, Calcoco1, Dnase1, ENSMUSG00000084790, Crebbp, Adcy9, Nmral1, Gm15835, Ubald1, Ppl, Pmm2, Tmem186, Snai2, Gm7748, ENSMUSG00000089861, Ccdc116,
Ydjc, Rimbp3, Snap29, Pi4ka, Smpd4, Ess2, Tango2, Yeats2, Dvl3, Gm16618, Eef1ece2, Chrd, Lrrc15, Atp13a3, Xxylt1, Ppp1r2, Rubcn, 1700007L15Rik, Umps, E130310I04Rik, Iqcb1, Hcls1, Zdhhc23, Atp6v1a, Gtpbp8,
Bbx, Rpl24, Gm28037, Trmt10c, Tfg, Cmss1, Chmp2b, Cadm2, Robo1, Rbm11, Mir99ahg, Gm49226, Urb1, Itsn1, Chaf1b, Brwd1, Tmprss2, ENSMUSG00000023795, ENSMUSG00000116838, Tfb1m, 1700102H20Rik, Rsph3b, Gm49719, Tagap1, Prkn,
Pacrg, Airn, Acat2, Afdn, Dact2, Gm34510, Wdr27, 1600012H06Rik, ENSMUSG00000116718, Prdm9, Gm5165, Zfp677, Zfp948, Zfp943, Zfp942, Gm7072, Casp16, Zfp13, Bicdl2, Hcfc1r1, Thoc6, Srrm2, ENSMUSG00000117488, Abca3, Abca17,
Rnps1, D330041H03Rik, Pkd1, Ndufb10, Meiob, Spsb3, Nubp2, Mapk8ip3, Unkl, Sox8, Cerox1, Antkmt, Gm50274, Bnip1, Uqcc2, Rps10, ENSMUSG00000087387, Gm49804, ENSMUSG00000117171, Srpk1, Gm49864, Kctd20, ENSMUSG00000117080, Mtch1, Cmtr1,
2310015A16Rik, Gm50038, Zfp101, Ndufa7, Rps28, AA388235, Ring1, Mir219a-1, Gm26940, Mir219c, Gm20427, C4a, Cfb, Lsm2, ENSMUSG00000073415, Ddx39b, H2-Q7, Flot1, Mdc1, H2-T24, H2-T22, Gm6034, H2-T10, ENSMUSG00000092277, 2410017I17Rik,
H2-T7, ENSMUSG00000092457, Rnf39, Supt3, Nfkbie, Gm41584, Mad2l1bp, Klc4, Cul7, Cnpy3, Pex39, Bicral, Tbcc, Mrps10, Taf8, Tfeb, Foxp4, Yju2, Gm16712, Stap2, Mir7b, A230051N06Rik, Ticam1, Uhrf1, Nrtn,
Gpr108, Fer, A930002H24Rik, Pja2, Ptprm, Arhgap28, ENSMUSG00000073374, Akain1, ENSMUSG00000096988, Ndc80, Mettl4-ps1, Gm50034, Cebpzos, Sos1, Pigf, Cript, Calm2, ENSMUSG00000117414, Mettl4, 2700099C18Rik, Cul2, Gm50091, Map3k8, 4833419F23Rik, Gm50096,
Mir1901, ENSMUSG00000097440, Gprasp3, Gm49970, Kctd1, Garem1, ENSMUSG00000086287, Sap130, Bin1, ENSMUSG00000097413, Epb41l4aos, Gm23639, Etf1, Pura, Taf7, Diaph1, ENSMUSG00000118117, Prelid2, Lars1, Tmed7, Eif1a, Cdo1, Commd10, ENSMUSG00000117588, Slc12a2,
St8sia3os, Gm6978, Lman1, Mppe1, Impa2, Mir7219, Rnmt, Mc5r, Elac1, Dym, Zbtb7c, Hdhd2, Ark2c, Naa12, Txnl4a, Mir5112, Timm21, Fbxo15, Cpt1a, ENSMUSG00000097233, Rad9a, Gm30082, Pold4, Gm21844, Klc2,
ENSMUSG00000117710, Sf3b2, Gm50203, Drap1, AI837181, Mus81, ENSMUSG00000117966, Cfl1, Kat5, Map3k11, Pcnx3, Gm37376, Syvn1, Ehd1, Gm14963, Men1, Sf1, ENSMUSG00000079467, Gpr137, Bad, Cox8a, Fth1, Stx3, Fam111a, Ostf1,
C330002G04Rik, Dock8, Kank1, 4931403E22Rik, Plpp6, Spata6l, Ak3, Ric1, Brd10, Gm50373, Il33, Uhrf2, Rpl31-ps20, Cstf2t, Papss2, Ankrd22, Gm50116, Gm47735, Cyp26a1, Hells, Sorbs1, Frat2, Pi4k2a, Zfyve27, Hif1an,
ENSMUSG00000117848, Hps6, Pprc1, Nolc1, Pitx3, Slc68a1, Pcgf6, Gm50302, Mir6715, 4930449E18Rik, ENSMUSG00000092655, Eif3a, Nmt2, Nudt5, Cdc123, Upf2, Gm38386, Gm37975, Rbm17, ENSMUSG00000086340, Abi1, Acbd5, Psd4, Dph7, Rabl6,
Tmem141, Snapc4, Gm13563, Sec16a, 0610009E02Rik, Egfl7, Agpat2, Brd3, Tsc1, ENSMUSG00000083115, Cfap77, Ttf1, Coq4, Trub2, Urm1, Odf2, Set, Zer1, Spout1, Gm16323, Uck1, Dnm1, Eeig1, Tor2a, Ttc16,
Ptrh1, Lrsam1, Rpl12, Mrrf, Rbm18, Pdcl, Lhx2, ENSMUSG00000108210, Epc2, Rnd3, Nmi, ENSMUSG00000087040, Acvr1, Gm13572, Ly75, ENSMUSG00000086881, Fastkd1, Ssb, Ubr3, Sp5, ENSMUSG00000086699, Itga6, Wipf1, Chrna1os, Ift70b,
Ift70a1, Ccdc141, Zfp385b, Dnajc10, Zdhhc5, ENSMUSG00000082108, Arhgap1, Zfp408, Harbi1, Atg13, Gm13996, Nat10, Qser1, Eif3m, Elp4, Immp1l, Lin7c, Ccdc34, Gm22676, Arhgap11a, Ivd, Knl1, Tmem87a, Ganc, Capn3,
Ell3, ENSMUSG00000081967, Frmd5, Gatm, Sema6d, Cep152, Secisbp2l, Galk2, Slc27a2, Stard7, ENSMUSG00000103957, Fahd2a, Nphp1, Tmem87b, Ttl, ENSMUSG00000087151, ENSMUSG00000103532, Dnaaf9, Atrn, ENSMUSG00000085566, Smox, Prnp, Prn, Gm38455, Dstn,
Ralgapa2, Xrn2, Cd93, Cstdc2, Zfp442, Psmf1, H13, Mcts2, Ncoa6, ENSMUSG00000055494, Tgm2, D630003M21Rik, Actr5, Sack1d, Gm14221, Sgk2, Rbpjl, Sdc4, Zfp335, Zfp335os, Zmynd8, ENSMUSG00000085129, Prex1, Cebpb, A530013C23Rik,
Ptpn1, Gm16796, Rae1, Npepl1, Nelfcd, Gm14385, Zbtb46, Dnajc5, Zfp512b, Prpf6, Rgs19, Hnf4g, Zfp704, Fabp5, Lrrcc1, Pde7a, Hltf, Mynn, Ndufb5, Mrpl47, ENSMUSG00000106584, Dnajc19, Dcun1d1, Gm5148, 6430590A07Rik,
Platr4, Maml3, Gm30173, Nhlrc3, Proser1, Ufm1, Exosc8, Alg5, ENSMUSG00000106553, Selenot, P2ry12, P2ry1, Gmps, Mlf1, Schip1, Ppm1l, Ppid, Tdo2, Rbm46, Tlr2, Mnd1, Fhdc1, Fbxw7, 1700113A16Rik, Mex3a,
Rit1, Ash1l, Dap3, ENSMUSG00000105204, Flad1, Jtb, Chtop, Tchhl1, S100a10, C2cd4d, Rorc, Tuft1, ENSMUSG00000085250, Gm15264, ENSMUSG00000084846, Sema6c, BC028528, Ca14, Bola1, H2ac21, H2ac19, ENSMUSG00000106587, H4c14, H3c13, ENSMUSG00000064796,
Terc, Bcl9, Chd1l, Notch2, ENSMUSG00000053957, Dennd2c, ENSMUSG00000085754, Gm42702, Gm29560, Ddx20, Dennd2d, Lrif1, Gm12499, Amigo1, Cyb561d1, Clcc1, Prpf38b, S1pr1, Gm9889, A530020G20Rik, ENSMUSG00000057359, Mir760, ENSMUSG00000105057, Gm43569, Gm43568,
Fam241a, ENSMUSG00000106437, Enpep, Sec24b, Ostc, Gm30484, Cxxc4, Cenpe, Slc39a8, Ddit4l, Rap1gds1, Selenof, Hs2st1, Ccn1, ENSMUSG00000097183, 2410004B18Rik, Ssx2ip, Rabggtb, ENSMUSG00000065463, Gm24494, Gm43400, Lyn, ENSMUSG00000085295, Gm11801, Gm37386,
ENSMUSG00000092724, ENSMUSG00000085558, ENSMUSG00000081884, Pip4p2, Fbxl4, Klhl32, Manea, Epha7, Bach2os, Ankrd6, Ube2j1, 4933421O10Rik, Gabrr2, Rngtt, Gm11934, Aco1, Spink4, ENSMUSG00000087142, Rnf38, Zcchc7, Gm12436, Zfp189, Mrpl50, Mexis, Ptpn3,
Pakap, Txn1, Ugcg, E130308A19Rik, Mup6, Mup7, Mup16, ENSMUSG00000083304, Mup19, Mup20, Slc31a1, Fkbp15, ENSMUSG00000065913, ENSMUSG00000083943, Zdhhc21, Cntln, Gm13273, Plaa, Tek, E130102H24Rik, Leprot, Plpp3, Ttc4, Cyb5rl, Mrpl37,
Dio1, Yipf1, Cpt2, Scp2, Cc2d1b, Gm12743, Faf1, Foxd2, Foxd2os, Mknk1, Gpbp1l1, Mutyh, Toe1, ENSMUSG00000086417, ENSMUSG00000095676, Rnf220, Ptprf, Hyi, Slc2a1, Gm12868, Foxj3, Frg2f1, Mfsd2a, ENSMUSG00000086443, Mycl,
Ppie, Gm22154, ENSMUSG00000087307, Pou3f1, ENSMUSG00000098760, Mir698, Meaf6, Gm12932, Ago3, Zmym4, Zscan20, Tlr12, Ak2, Rnf19b, 1700086P04Rik, Lck, Tmem39b, Epb41, Gmeb1, Trnau1ap, Snora73a, Snhg3, Stx12, Gm13033, Fam76a,
Wasf2, Pigv, Ubxn11, Clic4, Rcan3, Il22ra1, Srsf10, Zfp46, Alpl, Pla2g2e, Capzb, Atp13a2, Necap2, ENSMUSG00000097620, Agmat, Zfp984, Gm20707, ENSMUSG00000078494, Fbxo44, Fbxo2, Exosc10, Gm13203, ENSMUSG00000085097, Vamp3, Thap3,
Plekhg5, Smim1, Tnfrsf14, Pex10, Faap20, Gatad1, Fzd1, Sri, Crot, ENSMUSG00000099209, Gm37153, Dmtf1, Napepld, ENSMUSG00000106269, 5031425E22Rik, Nub1, Slc35f6, Mir5625, Ost4, Khk, Zfp512, ENSMUSG00000106950, ENSMUSG00000081618, Uvssa, Gm43851,
Fam193a, Slc75a1, Msantd1, Trmt44, Grpel1, 2210406O10Rik, Mrfap1, Man2b2, Stx18, Tmem128, Rab28, Bod1l, Fam184b, 9630001P10Rik, Adgra3, Gm42460, Rell1, ENSMUSG00000106205, Ugdh, Slc30a9, Pdgfra, Gm18345, ENSMUSG00000107061, Ppat, Paics,
Hopx, ENSMUSG00000087541, Gm34728, Ugt2b34, Cnot6l, Gm17092, ENSMUSG00000088742, Spp1, Tgfbr3, Tmed5, Dr1, Zfp1007, Plcxd1, Zfp605, Ddx51, Noc4l, Gm43246, Lhfpl7, Ssh1, Kctd10, Ube3b, Gm57857, Gm13832, Hspb8, Suds3,
Taok3, Tbx3os1, Rpl6, Gm26205, Mapkapk5, Adam1a, Gm42878, Gm43571, Gm10064, A930024E05Rik, Gm38102, Bcl7a, ENSMUSG00000087336, Diablo, Gm37415, Gm10382, Dhx37, Gm43752, Zfp11, Asl, Castor2, Gm15627, Tmem270, Srrt, ENSMUSG00000106237,
ENSMUSG00000090873, Pcolce, ENSMUSG00000029720, Fbxo24, Lrch4, Nyap1, Zfp68, Gm42815, Pdgfa, Cox19, Mir339, Gm42424, Micall2, Snx8, Lfng, Gm43703, Iqce, Gna12, Ap5z1, Fbxl18, Gm8458, 4930573C15Rik, Gm27033, Pan3, Slc46a3,
Pds5b, ENSMUSG00000106734, Samd9l, Gm44250, Glcci1, Cav1, Lsm8, ENSMUSG00000106874, Pot1a, Gm42547, Rbm28, Strip2, Smkr-ps, Ube2h, 1700095J07Rik, Akr1b1, Agbl3, Creb3l2, Ubn2, Mir7670, ENSMUSG00000102622, Gm49885, Gm44284, Zfp956, Zfp777,
Zfp746, Gimap9, Hnrnpa2b1, Cbx3, Snx10, Skap2, Gm44077, Tax1bp1, Gm43966, Inmt, Nt5c3, Vmn1r4, ENSMUSG00000092903, Pyurf, Vopp1, Gprin3, Smarcad1, ENSMUSG00000108371, Vamp8, Gm20536, Tgoln1, Gm44437, Pcgf1, Mrpl53, ENSMUSG00000087578,
Ino80b, 1700003E16Rik, Wdr54, Nat8, Nfu1, Isy1, Podxl2, Txnrd3, Gm44117, Wnt7a, ENSMUSG00000108804, ENSMUSG00000097693, 1810044D09Rik, Xpc, Lsm3, Ccdc174, Gm44712, Arl6ip5, Setmar, ENSMUSG00000100219, Lmcd1, Setd5, Gt(ROSA)26Sor, Vhl, Mkrn2os,
Zfp248, Ninj2, Phc1, C1ra, Spsb2, ENSMUSG00000055818, Cops7a, Chd4, Tapbpl, Rad51ap1, Ferry3, Tead4, Magohb, Gm44958, Gm17089, Dusp16, Wbp11, BC049715, Strap, Slco1a4, Etfrf1, Dnai7, Mrps35, Resf1, Myadm,
Rdh13, Rpl28, Isoc2a, Sbk2, U2af2, Gm45133, Rasl2-9, Mzf1, Sult2a4, Sult2a3, Six5, ENSMUSG00000097266, Gemin7, Clptm1, Lncob1, Bcl3, ENSMUSG00000108523, Gm50480, Mia, Gm21983, Zfp780b, Timm50, Zfp36, Gm44710, Pak4,
Kcnk6, Dpf1, Zfp568, Zfp14, Gm26920, Zfp566, Arhgap33os, Psenen, U2af1l4, Gm49396, Uba2, Gpi1, Garre1, Cep89, Faap24, Gm44992, Zfp819, Pold1, Ptov1, Ap2a1, Bcl2l12, Fcgrt, Rps11, Kash5, Lin7b,
Plekha4, Ppp1r15a, 0610005C13Rik, Sphk2, Rpl18, ENSMUSG00000003271, Odad1, Saal1, Mef2a, Nr2f2, ENSMUSG00000099853, Mctp2, Furin, Gm15880, Wdr73, Zfp592, 2900076A07Rik, Homer2, Stard5, Gm16638, Mesd, Gm49493, ENSMUSG00000097016, Fah, Nox4,
Fzd4, Gm45223, Ccdc89, Ddias, Prcp, Nars2, C230038L03Rik, Gab2, Pak1, Emsy, Dgat2, Gdpd5, Arrb1, Xrra1, Spcs2, Rnf169, Gm20476, Apbb1, Tpp1, ENSMUSG00000086414, Mrpl17, Dennd2b, Dennd5a, Sbf2, Plekha7,
ENSMUSG00000108303, Coq7, Ldaf1, ENSMUSG00000109445, Mosmo, ENSMUSG00000097343, Polr3e, Mettl9, Cog7, Gm44987, Dctn5, Palb2, Katnip, Gtf3c1, Sbk1, Sh2b1, Bola2, Slx1b, Ypel3, ENSMUSG00000055323, Ino80e, Hirip3, ENSMUSG00000064429, Prr14, Gm45204,
Armc5, Fgfr2, ENSMUSG00000109225, Plekha1, ENSMUSG00000086108, Abraxas2, Zranb1, Glrx3, Bnip3, Pgghg, Sigirr, Cend1, Tollip, Ccl25, Elavl1, Cers4, Gm7461, Gm6410, Shcbp1, Rab20, ENSMUSG00000096957, Spaca7b, Erich1, ENSMUSG00000074461, BB014433,
Mcph1, 6820431F20Rik, Defb1, Atp7b, Alg11, Mrps31, Gm45453, Ap3m2, ENSMUSG00000054822, Sfrp1, Gm26714, Tcim, Ido2, ENSMUSG00000084543, ENSMUSG00000088176, Rnf170, Hook3, Gm45692, Mak16, ENSMUSG00000097442, Dctn6, Dusp4, Gm45301, Prag1, Gm35520,
Mtmr7, Mtus1, Fgl1, Fat1, Cyp4v3, Cfap97, Gm45576, Tenm3, Spcs3, Galnt7, ENSMUSG00000110289, Hpf1, Sh3rf1, Klhl2, Tma16, Gmip, Yjefn3, Gatad2a, Tm6sf2, Arrdc2, Kcnn1, Map1s, Ocel1, Nr2f6, Ankle1,
Gtpbp3, Klf2, Cherp, Tmem38a, Smim7, Hmgxb4, Prmt9, Tmem184c, Gm9725, Mir1668, D8Ertd738e, G430095P16Rik, Gpt2, Dnaja2, Cnep1r1, Gm45909, Ces1d, Nup93, Ccdc102a, Gm31036, Dync1li2, ENSMUSG00000110630, Ces3a, Pard6a, Acd,
Thap11, Nrn1l, ENSMUSG00000060019, ENSMUSG00000102271, Phlpp2, Gm17344, Vac14, Mlkl, Tmem170, Adat1, ENSMUSG00000090217, ENSMUSG00000110592, Necab2, Dnaaf1, Hsdl1, Taf1c, Usp10, ENSMUSG00000092329, Zdhhc7, A130014A01Rik, Gse1, 1700016A09Rik, Irf8, Foxc2, Banp,
Gm27011, Snai3, Cbfa2t3, ENSMUSG00000097637, Egln1, ENSMUSG00000110498, Nrp1, Mir1903, Itgb1, Sesn3, Slc36a4, Fbxl12os, Gm48069, Keap1, Ilf3, Snx19, ENSMUSG00000111109, ENSMUSG00000066771, Pus3, Pknox2, Or10g7, Gm48710, Tlcd5, Nectin1, C1qtnf5,
Nlrx1, Phldb1, Arcn1, Ift46, Gm20612, A830035O19Rik, Sidt2, Zw10, ENSMUSG00000105991, Alg9, Sik2, Gm6981, Ddx10, Gm47886, Tmem266, Lingo1, Imp3, Ppcdc, Rpp25, Cox5a, Cd276, ENSMUSG00000103486, Lrrc49, Aagab, Iqch,
Dpp8, ENSMUSG00000095892, Clpx, Pif1, Oaz2, Ice2, ENSMUSG00000086399, Myo1e, Mindy2, Aqp9, Rab27a, Gm20649, Gm47789, Phip, Rwdd2a, Pgm3, Snhg5, Plscr4, Atr, 1700065D16Rik, Gk5, Rbp1, Copb2, ENSMUSG00000051074, Mrps22,
Faim, Pccb, Cep63, Anapc13, Amotl2, Ryk, Slco2a1, Nphp3, Gm33054, Uba5, Acad11, ENSMUSG00000099773, Gm37563, Atp2c1, Pik3r4, Wdr82, Acy1, 6430571L13Rik, Hyal1, Rnf123, Gpx1, Impdh2, Trex1, Mir6236, Nradd,
Rtp3, Lrrfip2, Ubp1, Cmtm8, Tgfbr2, Gm2415, Gm16295, Gm47320, Slc25a38, Rpsa, Ulk4, ENSMUSG00000110863, Ss18l2, ENSMUSG00000092042, Sacm1l, 2010315B03Rik, Pqbp1, Timm17b, Wdr13, Xk, Dynlt3, Tspan7, Gm14493, Atp6ap2, AA414768,
Chst7, Gm14541, Zbtb33, Cul4b, Utp14a, Bcorl1, Slc9a6, Atp11c, Mtmr1, Cd99l2, Cetn2, Nsdhl, Dusp9, Naa10, Rpl10, Fam50a, Plxna3, ENSMUSG00000082244, Tbl1x, Prkx, Pdk3, Eda, Pdzd11, Kif4, Rpl36a,
Prps1, Tmem164, Alg13, Fam120c, A230072E10Rik, Phf8, Bclaf3, Phka2, Syap1, Gm15261, Mrpl15, ENSMUSG00000097797, Adhfe1, Snhg6, Tcf24, ENSMUSG00000104025, Gm28686, Lactb2, Terf1, Stau2, Ube2w, Gm38342, Tmem70, Spata31e2, ENSMUSG00000101514,
Lgsn, Rab23, Zfp451, Tmem131, ENSMUSG00000086064, Lipt1, Tbc1d8, Map4k4, Mrps9, ENSMUSG00000041878, AI597479, Ercc5, Slc40a1, Cavin2, Nab1, Nemp2, Mstn, Sf3b1, Coq10b, ENSMUSG00000103030, Flacc1, Als2, Fzd7, Sumo1, Bmpr2,
ENSMUSG00000103215, ENSMUSG00000086009, Pard3b, Fastkd2, Mdh1b, Ikzf2, ENSMUSG00000094050, Catip, Cdk5r2, Tuba4a, Gmppa, Gm28387, Ap1s3, Mrpl44, Fam124b, Itm2c, Eif4e2, Atg16l1, Gm19582, Usp40, Gm15375, Ugt1a9, Ugt1a7c, Gm52972, Ugt1a2,
Klhl30, Erfe, Cops9, Ankmy1, Rnpepl1, 5033417F24Rik, Mterf4, Gm28535, Slco4c1, Panct2, Relch, Pign, Zcchc2, Gm7160, Serpinb8, Gm28466, Ralb, Cfap221, Nckap5, Gm8451, Tmem163, Ccnt2, 2900009J06Rik, Cd55, ENSMUSG00000085526,
Pfkfb2, Gm29427, Mapkapk2, Nucks1, Tmcc2, Pik3c2b, Adora1, Klhl12, Gm37935, Ppp1r12b, ENSMUSG00000097988, Gm4258, ENSMUSG00000085361, Cdc73, Glrx2, ENSMUSG00000096851, Ivns1abp, ENSMUSG00000100954, Lamc1, Gm37622, Xpr1, Fam20b, Gm37052, Gm37729, Gm22489,
2810442N19Rik, Mir199a-2, Dnm3os, Prrx1, Gm36972, Ildr2, Pbx1, ENSMUSG00000099119, Mpz, Sdhc, Pfdn2, Nit1, Klhdc9, Arhgap30, Cd84, Slamf6, Igsf9, Apcs, Opn3, Chml, Spmip3, Kif26b, Tfb2m, Cnst, Gm38293,
Cnih4, Fbxo28, Capn8, Gm37542, Taf1a, Mir1981, Iars2, Gm37785, Slc30a10, Lyplal1, Gm37272, ENSMUSG00000104394, Ptpn14, Prox1, Prox1os, Flvcr1, ENSMUSG00000097845, Irf6, Plekhg1, Ppil4, Gm26674, Shprh, Utrn, B230208H11Rik, Plagl1,
Gm40604, ENSMUSG00000111447, Bclaf1, ENSMUSG00000069713, ENSMUSG00000092051, Hbs1l, ENSMUSG00000112405, Gm48386, Med23, ENSMUSG00000111950, Arhgap18, Hddc2, Rwdd1, Tspyl4, Frk, ENSMUSG00000097742, Gtf3c6, ENSMUSG00000065870, Snord3a, Cd164, Cep57l1, Foxo3, ENSMUSG00000111171, Mtres1, Qrsl1,
Rtn4ip1, Gm48061, Gm5950, Gm26016, Sim1, Cep85l, Gm47641, Msl3l2, LOC100504180, Duxf3, Edar, Gm53043, P4ha1, Vsir, Unc5b, Prf1, Tacr2, Herc4, ENSMUSG00000045391, 1110002J07Rik, Rtkn2, Mrln, ENSMUSG00000037747, Pofut2, Gm10941,
Gm49325, Ube2g2, ENSMUSG00000055704, Cdc34, Misp, ENSMUSG00000111897, Abca7, Dazap1, 2310011J03Rik, Sf3a2, Plekhj1, Oaz1, Nmrk2, Zfp938, Gm4924, Fhl4, Tmem263, Rtcb, Fbxo7, ENSMUSG00000097692, 1700113H08Rik, Gm30073, Ikbip, Apaf1, Cfap54,
Mir7688, Hal, Fgd6, Vezt, Gm49628, Gm47719, Gm47718, Kitl, Rlig1, Tmtc2, Ppp1r12a, Nav3, Csrp2, Bbs10, Nap1l1, Rab21, ENSMUSG00000112301, Zfc3h1, Ptprb, ENSMUSG00000112242, ENSMUSG00000112796, Rap1b, ENSMUSG00000111926, Avil, Mettl1

Transcription factor: Nr1d1 (nuclear receptor subfamily 1, group D, member 1)
